cartilage-hair hypoplasia
Homo sapiens, DISEASES (Jensen lab), knowledge channel; confidence from 1 to 5

An ectodermal dysplasia characterized by short-limbed short stature and fine, sparse hair that has material basis in homozygous or compound heterozygous mutation in the RMRP gene on chromosome 9p13.3.

Identifier: DOID:14773
Synonyms: cartilage hair syndrome; CHH; McKusick metaphyseal chondrodysplasia syndrome; metaphyseal chondrodysplasia, McKusick type; metaphyseal chondrodysplasia, recessive type
Parent terms: is a autosomal recessive disease; is a Hirschsprung's disease; is a ectodermal dysplasia; is a osteochondrodysplasia; is a primary immunodeficiency disease

Genes annotated directly (1):
- RMRP (RNA component of mitochondrial RNA processing endoribonuclease): confidence 5, MedlinePlus
